Organism: Homo sapiens
Source: Enrichr library Azimuth 2023
Set type: marker genes of a cell type
Resource: https://azimuth.hubmapconsortium.org/

Genes (9):
C1orf162, CD8A, CTSW, GATA3, IL7R, INPP4B, KRT1, LTB, YBX3

Gene set: PBMC-L3-CD8+ Central Memory T 2
